Organism: Homo sapiens
Source: ChEA3 tissue library, osteoblast
Content: genes co-expressed with the factor in samples of this tissue

Co-expressed genes (300):
PRR12 TMEM184B SCAMP2 BCL9L TFE3 WIZ AMPD2 FURIN MARK2 RUSF1 PRCC ZNF777 COL6A2 GLYR1 RTL8C AP2A1 SLC35A2 ATP13A1 SYVN1 SLC10A3 SCAF1 EHD2 SLC4A2 PLOD3 TSC22D4
FKRP TGFB1 MLLT1 CARM1 ANKRD11 TMEM256-PLSCR3 MIDN MAP7D1 TBC1D25 ABCF3 PRKCSH HNRNPUL2-BSCL2 MOB3A CLPTM1 LPCAT1 PIP5K1C PIGT SLC61A1 MED15 MAPK7 BET1L SLC66A2 NUCB1 ARHGEF40 PPP6R1
ATXN7L3 NCOR2 SNAPC2 CTDSP1 RFX1 SERTAD3 COLGALT1 SAMD1 HM13 PLPPR2 SLC35C1 GDI1 ATG9A NCLN RAB40C FKBP10 EMILIN1 SSBP3 FASTK IMPDH1 TMEM161A ZC3H4 FBRS ZNF319 P3H4
FAM222B WFS1 TBC1D13 ZBTB7B FAM234A FRS3 BCAR1 DUSP7 RIPOR1 PEDS1-UBE2V1 ARL8A SPATA2 ZDHHC9 MEF2D B4GALT2 FGD1 ZBTB22 CCDC9 FBXL12 CERS2 MARVELD1 OS9 MLXIP CSNK1E NAXD
SIRT6 CYB5R3 VPS37C LMF2 ZNF575 EFS GOLGA2 FSCN1 SDF4 BRD4 EIF4G1 KDM6B UPF1 MGAT1 TESK1 POFUT2 PPP1R9B CHERP CDR2L LRFN3 NPRL3 SLC75A1 TMEM250 MIER2 ARL4D
SIRPA CMIP SYDE1 B3GALT6 ZDHHC8 VSIG10L CKAP4 TTYH3 AC002398.9 C11orf68 MGRN1 DGCR2 TXNDC11 KIF7 RERE CNOT12 R3HDM4 DENND4B EFEMP2 ZNF764 ELOVL1 RAB11B PRAF2 CD99 RNF187
RRBP1 MED26 TAF6 TBL2 YIPF3 ZNF710 AP3D1 STRN4 RTL8B SOX12 ANKRD34A SIN3B ZBTB7A SLC25A22 OTUD5 ZNF384 AP2A2 COL6A1 SLC39A7 PCTP SEC16A CIC PRMT2IP SETD1B CENPBD2P
SPRYD3 TSSK6 GGN SLC25A1P5 XKR8 STK40 TRPV4 SAFB NFIC SLC35B2 SLC9A1 NADK TMEM214 ZNF213 PIGS FHIP2B TICAM1 AC002310.11 MRC2 SUFU ENTPD6 CMTM1 JMJD8 REXO1 RARA
INTS15 PPARD GPAT4 VAV2 BRPF3 ZNF865 PRICKLE3 STT3A NCK2 ARHGAP1 MAGED4 UBQLN2 CKLF-CMTM1 MON1B YIPF2 TUT1 DPAGT1 ZCCHC3 SCAMP3 FAM50B POM121 SRCAP CAPZB CEP170B ZC3H18
PNPLA6 SDC3 PSKH1 RAI1 SRPRA AGPAT1 MYPOP SMG7 SLC52A2 ALG3 GADD45B TADA2B RP11-343C2.11 GNA11 RHOU ZNF598 HCFC1 ATN1 PHRF1 CREB3L1 GRINA POM121C TMEM81 RELA APMAP
AC004951.5 PHF13 RUSC1 MYC ARHGEF1 ARHGDIA GRIN2D MMP17 KMT2D IGSF8 BCL9 DUSP5P1 SRC CHAC1 ST3GAL2 LYPLA2 ARF1 MAP1S NGF CLCF1 IKBKG XPO6 MYADM NCOA5 NDN
SIAH2 PIK3R2 SLCO3A1 PRX TEX261 PLCB3 GLI2 GALNT2 MAP3K10 CTC-435M10.3 CPLANE2 CHID1 EFNA4 RIN3 FAM171A1 ZFAND3 ZNF703 UBTF MORC2 NRSN2 ARID1A KIAA2013 PI4KB MPRIPP1 B3GNT8

Transcription factor: ZBTB45 (zinc finger and BTB domain containing 45)
